GO term: Atg12 activating enzyme activity
Species: Gallus gallus
Database: Gene Ontology annotations
Description: Catalysis of the activation of the small ubiquitin-related modifier APG12, through the formation of an ATP-dependent high-energy thiolester bond.
Identifier: GO:0019778
Parent terms: is a ubiquitin-like modifier activating enzyme activity
Aspect: molecular function
Evidence codes: IBA biological aspect of ancestor; IEA electronic annotation; ISS sequence or structural similarity

Genes annotated directly (1):
- ATG7 (autophagy related 7): enables, IBA; IEA; ISS PMID:20723759
